# Finger Syndactyly

Organism: Homo sapiens
Source: Harmonizome dataset DisGeNET Gene-Disease Associations
Set type: disease
Association: gene-disease associations curated from genetic association studies
Measurement: genetic association by data aggregation from genome-wide association and other genetic association studies

Webbing or fusion of the fingers, involving soft parts only or including bone structure. Bony fusions are revered to as bony Syndactyly if the fusion occurs in a radio-ulnar axis. Fusions of bones of the fingers in a proximo-distal axis are refered to as Symphalangism. (Human Phenotype Ontology, HP_0006101)

Genes (9):
RTTN, GJA1, TP63, KCTD1, GLI3, LRP4, SHH, HDAC8, LMBR1

Link: https://www.disgenet.org/browser/0/1/0/C1856889
